Organism: Homo sapiens
Source: Enrichr library ARCHS4 TFs Coexp
Set type: genes whose expression correlates most with the named gene across public RNA-seq samples
Resource: http://amp.pharm.mssm.edu/archs4

Genes (299):
ABCA7, ABCD1, ABHD17A, ACADVL, ACIN1, ADD1, AGPAT3, AKT1, AKT1S1, AMDHD2, ANAPC2, ANXA11, ANXA6, AP5B1, AP5Z1, APH1A, ARAP1, ARFGAP1, ARHGAP27, ARHGAP4, ARHGAP45, ARHGDIA, ARHGEF1, ARHGEF11, ARHGEF18,
ARHGEF2, ARRB2, ARSA, ATP13A1, ATXN7L3, AXIN1, BAG6, BAX, BCL3, BCL9L, BTBD2, C6orf89, CALCOCO1, CAPN1, CAPNS1, CCAR2, CCDC71, CCDC97, CEBPB, CENPB, CFAP410, CHD3, CHMP4B, CHTF8, CIC,
CLASRP, CLCN7, CLPTM1, CMTR1, CORO1B, CSK, CSNK1D, CSNK1G2, CTDNEP1, CTDSP1, CTDSP2, CUL9, CYBA, DAPK3, DBNL, DCAF15, DENND4B, DGKZ, DNAJC5, DNM2, DPP7, DVL1, EFHD2, EGLN2, EHBP1L1,
EHD1, EML3, ERF, ERGIC1, FAM53B, FASTK, FBRS, FBXL19, FBXW5, FLII, FMNL1, FURIN, FZR1, GAA, GAK, GIT1, GMIP, GNAI2, GNB1, GRINA, GRK2, GRK6, GRN, GSK3A, HDAC10,
HDAC5, HDAC7, HLA-A, HLA-B, IKBKG, IL4R, INF2, INO80E, INPPL1, INTS1, IRF2BP1, ISY1-RAB43, KDM5C, KHNYN, KLF13, KLF16, LAMP1, LASP1, LDB1, LEMD2, LENG8, LMF2, LRCH4, LRP10, LZTS2,
MAF1, MAFK, MAN2B1, MAN2B2, MAN2C1, MAP2K2, MAP3K11, MAP3K3, MAP7D1, MAPK8IP3, MAPKAPK2, MARK2, MAZ, MBOAT7, MED15, MED25, MGAT1, MGAT4B, MICAL1, MINK1, MKNK2, MLLT6, MOGS, MTCH1, MVP,
MXD4, MYH9, MYO9B, NACC1, NADK, NBEAL2, NCOR2, NELFB, NEURL4, NFKB2, NIBAN2, NOP53, NUCB1, NUMA1, OGFR, OS9, PACS1, PACSIN2, PBX2, PBXIP1, PCNX3, PFKL, PGAP6, PHC2, PIEZO1,
PIP5K1C, PITPNM1, PKN1, PLEKHM2, PLEKHO2, PLXNB2, PNPLA2, PNPLA6, PPARD, PPM1M, PPP1R12C, PPP1R18, PPP1R9B, PPP6R1, PRKACA, PRKCD, PRKCSH, PRR12, PRRC2A, PSAP, PTPA, PTPN23, RAB1B, RAB35, RAB43,
RAB5C, RALGDS, RAPGEF1, RARA, RELA, REXO1, RGL2, RNPEPL1, RPS6KA4, RUSF1, RXRA, SBF1, SBNO2, SCAF1, SCRIB, SCYL1, SDF4, SENP3, SEPTIN9, SF1, SGSM2, SH2B1, SH3BP1, SH3BP5L, SH3GLB2,
SIN3B, SIPA1, SIRPA, SKI, SLC38A10, SLC39A7, SLC4A2, SNRNP70, SPI1, STAT6, STK11, STK40, STRN4, STXBP2, SUN2, SUPT6H, SZRD1, TAOK2, TAP2, TBC1D9B, TCIRG1, TFE3, TGFB1, TICAM1, TLE5,
TLN1, TMEM127, TMEM184B, TMEM250, TMEM259, TNFRSF14, TNFSF12, TNIP1, TNK2, TNRC18, TRAF7, TRAPPC10, TRAPPC14, TRIM25, TRIM8, TSC22D4, TSPAN17, TYK2, U2AF2, UBE2Z, UBTF, UBXN6, ULK1, UPF1, USF2,
USP19, VASP, VPS37C, VPS51, WASH2P, WDR6, WDR81, WDTC1, XAB2, XXBAC-BCX360G3.2, XXBAC-BPG541D20.6, XXBAC-BPG554J19.2, ZBTB7B, ZC3H7B, ZDHHC7, ZDHHC8, ZFAND3, ZMIZ2, ZNF316, ZNF710, ZNF777, ZNF865, ZSWIM8, ZYX

Gene list: ZBTB22 human tf ARCHS4 coexpression
